Organism: Aspergillus nidulans FGSC A4
Source: Gene Ontology annotations
Aspect: molecular function
Evidence codes: IEA electronic annotation

Genes annotated directly (1):
- ANIA_01708 (mismatch repair ATPase MSH6): contributes to, IEA

GO term: guanine/thymine mispair binding
Binding to a double-stranded DNA region containing a G/T mispair.
Identifier: GO:0032137
Synonyms: G/T mispair binding; T/G mispair binding; thymine/guanine mispair binding
Parent terms: is a mismatched DNA binding
